Pyrimidine metabolism and related diseases
Homo sapiens, miEAA, miRPathDB WikiPathways mature

microRNAs (3):
- hsa-miR-582-5p
- hsa-miR-101-3p
- hsa-miR-494-5p
